Organism: Homo sapiens
Source: miEAA, miRTarBase mature

microRNAs (1):
- hsa-miR-26b-5p

microRNA set: CYP2D6
